Organism: Homo sapiens
Source: Harmonizome dataset GO Biological Process Annotations
Set type: biological process
Association: gene-biological process associations from curated gene annotations
Measurement: association by literature curation

Genes (10):
- DDX17 (DEAD-box helicase 17)
- DDX5 (DEAD-box helicase 5)
- FOXA1 (forkhead box A1)
- KMT2D (lysine methyltransferase 2D)
- LMO3 (LIM domain only 3)
- MED1 (mediator complex subunit 1)
- PAK1 (p21 (RAC1) activated kinase 1)
- PARK7 (Parkinsonism associated deglycase)
- SKP2 (S-phase kinase associated protein 2)
- UBE2I (ubiquitin conjugating enzyme E2 I)

Set: positive regulation of intracellular steroid hormone receptor signaling pathway
Any process that activates or increases the frequency, rate or extent of the activity of any intracellular steroid hormone receptor signaling pathway. (Gene Ontology, GO_0033145)
Link: http://amigo.geneontology.org/amigo/term/GO:0033145
